Organism: Rattus norvegicus
Source: Rat Genome Database disease ontology annotations
Evidence codes: ISO sequence orthology

Genes annotated directly (2):
- Pdcd1 (programmed cell death 1): ISO PMID:23663657 | treatment, ISO PMID:23663657
- Cd274 (CD274 molecule): treatment, ISO PMID:23663657

Further genes annotated to more specific terms (2):
- Ephb2 (Eph receptor B2)
- Cd1d1 (CD1d1 molecule)

Disease: Fungemia
The presence of fungi circulating in the blood. Opportunistic fungal sepsis is seen most often in immunosuppressed patients with severe neutropenia or in postoperative patients with intravenous catheters and usually follows prolonged antibiotic therapy.
Identifier: DOID:9001228
Synonyms: Fungemias
Parent terms: is a systemic mycosis; is a Sepsis; is a Invasive Fungal Infections
Child terms with annotated genes: Candidemia (2)
